# cleavage furrow

Organism: Candidozyma auris
Source: Gene Ontology annotations
Aspect: cellular component
Evidence codes: IEA electronic annotation

The cleavage furrow is a plasma membrane invagination at the cell division site. The cleavage furrow begins as a shallow groove and eventually deepens to divide the cytoplasm.

Genes annotated directly: located in, IEA (4):
B9J08_000269, B9J08_000417, B9J08_000473, FKS1

Further genes annotated to more specific terms (1):
B9J08_002223

Identifier: GO:0032154
Parent terms: is a plasma membrane region; part of cell division site
Child terms with annotated genes: cleavage furrow leading edge (1)
